metanephric epithelium development
Rattus norvegicus, Gene Ontology annotations

The process whose specific outcome is the progression of an epithelium in the metanephros over time, from its formation to the mature structure. An epithelium is a tissue that covers the internal or external surfaces of an anatomical structure.

Identifier: GO:0072207
Parent terms: is a kidney epithelium development; part of metanephros development
Child terms with annotated genes: metanephric tubule development (27); metanephric nephron epithelium development (26)
Aspect: biological process
Evidence codes: ISO sequence orthology; ISS sequence or structural similarity

Genes annotated directly (5):
- Osr1 (odd-skipped related transcription factor 1): involved in, ISS; ISO
- Wnt7b (Wnt family member 7B): acts upstream of or within, ISO
- Pax2 (paired box 2): involved in, ISO
- Wt1 (WT1 transcription factor): involved in, ISO
- Pax8 (paired box 8): involved in, ISO

Further genes annotated to more specific terms (26):
- Acat1 (acetyl-CoA acetyltransferase 1)
- Anpep (alanyl aminopeptidase, membrane)
- Aqp1 (aquaporin 1)
- Calb1 (calbindin 1)
- Cxcr2 (C-X-C motif chemokine receptor 2)
- Hes1 (hes family bHLH transcription factor 1)
- Hes5 (hes family bHLH transcription factor 5)
- Lamb2 (laminin subunit beta 2)
- Lgr4 (leucine-rich repeat-containing G protein-coupled receptor 4)
- Lrp2 (LDL receptor related protein 2)
- Mtss1 (MTSS I-BAR domain containing 1)
- Nphs2 (NPHS2 stomatin family member, podocin)
- Pdgfb (platelet derived growth factor subunit B)
- Pkd1 (polycystin 1, transient receptor potential channel interacting)
- Pou3f3 (POU class 3 homeobox 3)
- Slc15a1 (solute carrier family 15 member 1)
- Slc15a2 (solute carrier family 15 member 2)
- Slc22a1 (solute carrier family 22 member 1)
- Slc22a6 (solute carrier family 22 member 6)
- Slc2a5 (solute carrier family 2 member 5)
- Slc4a4 (solute carrier family 4 member 4)
- Sox8 (SRY-box transcription factor 8)
- Sox9 (SRY-box transcription factor 9)
- Umod (uromodulin)
- Wnt4 (Wnt family member 4)
- Wnt9b (Wnt family member 9B)
